Organism: Homo sapiens
Source: Alliance of Genome Resources disease annotations
Evidence codes: IAGP association of genotype and phenotype

Associated genes (1):
- PCYT1A (phosphate cytidylyltransferase 1A, choline): implicated, IAGP

Disease: spondylometaphyseal dysplasia with cone-rod dystrophy
A spondylometaphyseal dysplasia characterized by postnatal growth deficiency, profound short stature, rhizomelia with bowing of the lower extremities, platyspondyly with anterior vertebral protrusions, progressive metaphyseal irregularity and cupping with shortened tubular bones, and early-onset progressive visual impairment associated with a pigmentary maculopathy and electroretinographic evidence of cone-rod dysfunction that has material basis in homozygous or compound heterozygous mutation in the PCYT1A gene on chromosome 3q29.
Identifier: DOID:0112300
Synonyms: SMD-CRD; SMDCRD; spondylometaphyseal dysplasia-cone-rod dystrophy syndrome
Parent terms: is a autosomal recessive disease; is a spondylometaphyseal dysplasia; is a retinitis pigmentosa
